# Hedgehog signaling pathway

Organism: Rattus norvegicus
Source: PANTHER Pathway, Enrichment Map gene sets
Note: members projected from human orthologs

Genes (9):
- Shh (sonic hedgehog signaling molecule)
- Fbxw11 (F-box and WD repeat domain containing 11)
- Gli1 (GLI family zinc finger 1)
- Ptch1 (patched 1)
- Smo (smoothened, frizzled class receptor)
- Sufu (SUFU negative regulator of hedgehog signaling)
- Btrc (beta-transducin repeat containing E3 ubiquitin protein ligase)
- Stk36 (serine/threonine kinase 36)
- Crebbp (CREB binding lysine acetyltransferase)

Identifier: P00025
